Organism: Homo sapiens
Source: miEAA, miRPathDB WikiPathways mature

microRNAs (1):
hsa-miR-206

microRNA set: Pentose Phosphate Metabolism
